utilization of carbon source: increased (D-glucose)
Candida albicans SC5314, Candida Genome Database phenotype annotations

Parent terms: is a utilization of carbon source: increased

Genes whose perturbation gives this phenotype (1):
- TPS1 (alpha,alpha-trehalose-phosphate synthase (UDP-forming) TPS1): null, homozygous diploid, classical genetics, increased glucose consumption PMID:9683476
